Pontocerebellar Hypoplasia Type 2
Homo sapiens, DisGeNET, curated associations

UMLS: C2932714
Class: Disease or Syndrome; Congenital Abnormality

Associated genes (4):
- TSEN2 (tRNA splicing endonuclease subunit 2): score 0.31; ORPHANET; 1 papers
- SEPSECS (Sep (O-phosphoserine) tRNA:Sec (selenocysteine) tRNA synthase): score 0.30; ORPHANET; 1 papers
- TSEN34 (tRNA splicing endonuclease subunit 34): score 0.30; ORPHANET; 1 papers
- TSEN15 (tRNA splicing endonuclease subunit 15): score 0.30; ORPHANET; 1 papers
